Compound: PD229479
Species: Homo sapiens
Database: Probes & Drugs

Targets (5):
- AMPC: biochemical pActivity 4.4
- HTT (huntingtin): biochemical pActivity 5.6
- LEF: biochemical pActivity 4.9
- MAPT (microtubule associated protein tau): biochemical pActivity 4.75
- RORC (RAR related orphan receptor C): biochemical pActivity 5.0
